DNA Replication Pre-Initiation
Rattus norvegicus, Reactome, Enrichment Map gene sets

Identifier: 10183677
Note: members projected from human orthologs

Genes (104):
- Adrm1 (ADRM1 26S proteasome ubiquitin receptor)
- Anapc1 (anaphase promoting complex subunit 1)
- Anapc10 (anaphase promoting complex subunit 10)
- Anapc15 (anaphase promoting complex subunit 15)
- Anapc16 (anaphase promoting complex subunit 16)
- Anapc2 (anaphase promoting complex subunit 2)
- Anapc4 (anaphase promoting complex subunit 4)
- Anapc5 (anaphase-promoting complex subunit 5)
- Anapc7 (anaphase promoting complex subunit 7)
- Cdc16 (cell division cycle 16)
- Cdc23 (cell division cycle 23)
- Cdc26 (cell division cycle 26)
- Cdc27 (cell division cycle 27)
- Cdc6 (cell division cycle 6)
- Cdc7 (cell division cycle 7)
- Cdk2 (cyclin dependent kinase 2)
- Cdt1 (chromatin licensing and DNA replication factor 1)
- Dbf4 (DBF4-CDC7 kinase regulatory subunit)
- ENSRNOG00000062927
- ENSRNOG00000066901
- Fzr1 (fizzy and cell division cycle 20 related 1)
- Gmnn (geminin, DNA replication inhibitor)
- H2ab2 (H2A.B variant histone 2)
- H2ac10 (H2A clustered histone 10)
- H2ac18 (H2A clustered histone 18)
- H2ac4 (H2A clustered histone 4)
- H2aj (H2A.J histone)
- H2ax (H2A.X variant histone)
- H2az2 (H2A.Z variant histone 2)
- H2bc1 (H2B clustered histone 1)
- H2bc12 (H2B clustered histone 12)
- H2bc27 (H2B clustered histone 27)
- H3c15 (H3 clustered histone 15)
- H3f3b (H3.3 histone B)
- H4c1 (H4 clustered histone 1)
- Hist1h2bc
- Hist1h2bo (histone cluster 1 H2B family member O)
- Hist1h2bq (histone cluster 1 H2B family member Q)
- Kpna1 (karyopherin subunit alpha 1)
- Kpna6 (karyopherin subunit alpha 6)
- Kpnb1 (karyopherin subunit beta 1)
- Mcm10 (minichromosome maintenance 10 replication initiation factor)
- Mcm2 (minichromosome maintenance complex component 2)
- Mcm3 (minichromosome maintenance complex component 3)
- Mcm4 (minichromosome maintenance complex component 4)
- Mcm5 (minichromosome maintenance complex component 5)
- Mcm7 (minichromosome maintenance complex component 7)
- Mcm8 (minichromosome maintenance 8 homologous recombination repair factor)
- Orc1 (origin recognition complex, subunit 1)
- Orc2 (origin recognition complex, subunit 2)
- Orc3 (origin recognition complex, subunit 3)
- Orc4 (origin recognition complex, subunit 4)
- Orc5 (origin recognition complex, subunit 5)
- Orc6 (origin recognition complex, subunit 6)
- Pola1 (DNA polymerase alpha 1, catalytic subunit)
- Pola2 (DNA polymerase alpha 2, accessory subunit)
- Pole (DNA polymerase epsilon, catalytic subunit)
- Pole2 (DNA polymerase epsilon 2, accessory subunit)
- Pole3 (DNA polymerase epsilon 3, accessory subunit)
- Pole4 (DNA polymerase epsilon 4, accessory subunit)
- Prim1 (DNA primase subunit 1)
- Prim2 (DNA primase subunit 2)
- Psma1 (proteasome 20S subunit alpha 1)
- Psma2 (proteasome 20S subunit alpha 2)
- Psma3 (proteasome 20S subunit alpha 3)
- Psma4 (proteasome 20S subunit alpha 4)
- Psma5 (proteasome 20S subunit alpha 5)
- Psma6 (proteasome 20S subunit alpha 6)
- Psma7 (proteasome 20S subunit alpha 7)
- Psmb1 (proteasome 20S subunit beta 1)
- Psmb2 (proteasome 20S subunit beta 2)
- Psmb3 (proteasome 20S subunit beta 3)
- Psmb4 (proteasome 20S subunit beta 4)
- Psmb5 (proteasome 20S subunit beta 5)
- Psmb6 (proteasome 20S subunit beta 6)
- Psmb6l1 (proteasome 20S subunit beta 6 like 1)
- Psmb7 (proteasome 20S subunit beta 7)
- Psmc1 (proteasome 26S subunit, ATPase 1)
- Psmc2 (proteasome 26S subunit, ATPase 2)
- Psmc3 (proteasome 26S subunit, ATPase 3)
- Psmc4 (proteasome 26S subunit, ATPase 4)
- Psmc5 (proteasome 26S subunit, ATPase 5)
- Psmc6 (proteasome 26S subunit, ATPase 6)
- Psmd1 (proteasome 26S subunit, non-ATPase 1)
- Psmd11 (proteasome 26S subunit, non-ATPase 11)
- Psmd12 (proteasome 26S subunit, non-ATPase 12)
- Psmd13 (proteasome 26S subunit, non-ATPase 13)
- Psmd14 (proteasome 26S subunit, non-ATPase 14)
- Psmd2 (proteasome 26S subunit ubiquitin receptor, non-ATPase 2)
- Psmd3 (proteasome 26S subunit, non-ATPase 3)
- Psmd6 (proteasome 26S subunit, non-ATPase 6)
- Psmd7 (proteasome 26S subunit, non-ATPase 7)
- Psmd8 (proteasome 26S subunit, non-ATPase 8)
- Rpa1 (replication protein A1)
- Rpa2 (replication protein A2)
- Rpa3 (replication protein A3)
- Rps27a (ribosomal protein S27a)
- Ubb (ubiquitin B)
- Ubbl1 (ubiquitin B like 1)
- Ubc (ubiquitin C)
- Ube2c (ubiquitin-conjugating enzyme E2C)
- Ube2d1 (ubiquitin-conjugating enzyme E2D 1)
- Ube2e1 (ubiquitin-conjugating enzyme E2E 1)
- Ube2s (ubiquitin-conjugating enzyme E2S)
